Relations of Homo sapiens APOC4 in curated interaction databases, through Pathway Commons

APOC4 interacts with APOL2 (IntAct/BioGRID) [PMID 32296183]; BCL2L2 (IntAct/BioGRID) [PMID 32296183]; BCL2L2-PABPN1 (IntAct/BioGRID) [PMID 32296183]; DIABLO (IntAct/BioGRID) [PMID 32296183]; GAD2 (IntAct/BioGRID) [PMID 32296183]; GSDMA (IntAct/BioGRID) [PMID 32296183]; IFI27 (IntAct/BioGRID) [PMID 32296183]; LETMD1 (IntAct/BioGRID) [PMID 32296183]; MAIP1 (IntAct/BioGRID) [PMID 32296183]; MICOS10 (IntAct/BioGRID) [PMID 32296183]; MICOS13 (IntAct/BioGRID) [PMID 32296183]; NFU1 (IntAct/BioGRID) [PMID 32296183]; PORCN (IntAct/BioGRID) [PMID 32296183]; RSAD2 (IntAct/BioGRID) [PMID 32296183]; SENP2 (IntAct/BioGRID) [PMID 32296183]; SNAP47 (IntAct/BioGRID) [PMID 32296183]; SYT16 (IntAct/BioGRID) [PMID 32296183]; TBC1D20 (IntAct/BioGRID) [PMID 32296183]; THBD (IntAct/BioGRID) [PMID 32296183]; TIMMDC1 (IntAct/BioGRID) [PMID 32296183]; TMEM14B (IntAct/BioGRID) [PMID 32296183]; TMEM259 (BioGRID) [PMID 33961781]; TPRG1 (IntAct/BioGRID) [PMID 32296183]; TRIM68 (BioGRID) [PMID 33961781]; UBQLN1 (IntAct/BioGRID) [PMID 32296183].
APOC4 interacts with UBQLN2 (IntAct/BioGRID) [PMID 32296183]; VKORC1 (BioGRID) [PMID 21103663].